# cochlea morphogenesis (GO:0090103)

Organism: Rattus norvegicus
Source: miEAA, GO Annotations indirect mature

microRNAs (6):
- rno-miR-101a-3p
- rno-miR-124-3p
- rno-miR-200a-3p
- rno-miR-200b-3p
- rno-miR-200c-3p
- rno-miR-429
